ACSM3
Homo sapiens, miEAA, NPInter mature

microRNAs (8):
hsa-miR-18a-3p, hsa-miR-18b-5p, hsa-miR-216a-3p, hsa-miR-335-3p, hsa-miR-382-5p, hsa-miR-4735-5p, hsa-miR-4782-5p, hsa-miR-670-5p
